# CEREBROSPINAL FLUID T-TAU LEVELS IN MILD COGNITIVE IMPAIRMENT

Organism: Homo sapiens
Source: Enrichr library GWAS Catalog 2025
Set type: genes mapped to variants associated with a trait
Resource: https://www.ebi.ac.uk/gwas

Genes (14):
BCAM APOC4 APOC1 AKAP9 ARSB CLPTM1 NECTIN2 APOC2 TOMM40 RELB BHMT2 APOE MTERF1 DMGDH
